# myoclonus

Organism: Homo sapiens
Source: Harmonizome dataset HPO Gene-Disease Associations
Set type: phenotype
Association: gene-phenotype associations by mapping disease genes to disease phenotypes
Measurement: association by data aggregation

Very brief, involuntary random muscular contractions occurring at rest, in response to sensory stimuli, or accompanying voluntary movements. (Human Phenotype Ontology, HP_0001336)

Genes (67):
ADSL, AFG3L2, AMT, ASAH1, ATM, ATN1, ATP13A2, ATXN2, BRAT1, BSCL2, CDKL5, CHMP2B, CLN3, CLN5, CLN6, CLN8, COQ8A, CSTB, DDC, DNAJC5, DRD2, EPM2A, FARS2, GAMT, GBA1,
GCSH, GLDC, GLRA1, GLYCTK, GOSR2, GRIA3, INPP5E, KCND3, MECP2, MOCS1, MOCS2, NAGA, NEU1, NHLRC1, NME1, NOL3, PNPO, POLG, POMGNT1, PPT1, PRNP, PSAP, PSEN1, QDPR, RMND1,
SCARB2, SDHA, SDHAF1, SERPINI1, SGCE, SLC2A1, ST3GAL5, STAMBP, TAF1, TBC1D24, TBP, TH, THAP1, TPP1, TREM2, TSEN54, TYROBP

Link: http://compbio.charite.de/hpoweb/showterm?id=HP:0001336
